# PMC3348545-NIHMS263168-supplement-3.pdf-366-BCKDK BCKDK

Organism: Homo sapiens
Source: Enrichr library Rummagene kinases
Set type: gene sets mined from supplementary tables of open-access papers
Resource: https://rummagene.com/

Genes (43):
BRD7, MYLK3, ARMC5, CYLD, LONP2, KAT8, TENT4B, SLC5A2, TOX3, ITGAD, ORC6, COX6A2, TRIM72, ITGAM, PRSS36, FUS, SALL1, PRSS8, TGFB1I1, SIAH1, RUSF1, ZNF423, CNEP1R1, ITFG1, VPS35,
NKD1, CBLN1, AHSP, GPT2, ADCY7, NETO2, SHCBP1, PHKB, ABCC12, HEATR3, PYCARD, NOD2, ITGAX, N4BP1, DNAJA2, ZNF267, CHD9, SNX20

Study: PMC3348545
